Organism: Sus scrofa
Source: Gene Ontology annotations
Aspect: molecular function
Evidence codes: IEA electronic annotation

Genes annotated directly (3):
- HIF1AN (hypoxia inducible factor 1 subunit alpha inhibitor): enables, IEA
- PCK1 (phosphoenolpyruvate carboxykinase 1): enables, IEA
- PHYH (phytanoyl-CoA 2-hydroxylase): enables, IEA

Further genes annotated to more specific terms (129):
SELP, PLA2G1B, P4HA2, CASTOR1, STAB2, TNFRSF11B, HAPLN3, PSAP, PRR7, CD22, VCAN, SLC19A1, RARA, HMMR, FTCDNL1, GFRA2, ACOX1, LOC100525376, ACOX3, K7GLG1, A0A287B9U4, SESN1, MAG, OGFOD3, P4HA1,
CYP2W1, PLOD3, SIGLEC5, LOC110261034, RBP1, GLRA3, FURIN, BCAN, GPR31, AKR1C1, GRIN2B, SUSD5, EPDR1, ITIH1, GNMT, GRIN1, LYVE1, F1SG22, P3H2, UBR2, RAB4B, ACOXL, LOC145303668, RBP2, FTCD,
FABP5, PLOD2, IMPG2, P3H3, SIGLEC10, CRABP2, AKR1C3, NCAN, HLCS, TULP3, AKR1C2, FCN1, A0A287B1T9, CYP26A1, CYP26B1, LOC100515551, SERPINA5, UBR1, PLOD1, CEMIP, ADIPOQ, TMEM175, THNSL2, FABP2, TNFAIP6,
NOS2, SLC1A3, EGLN3, FABP1, NRTN, ALB, PMP2, SH3GLB1, CYP26C1, HAPLN2, ACAN, PYGL, HAPLN4, FABP3, MDK, TM4SF5, GCLC, NR2F2, OGFOD2, PC, OGFOD1, SESN3, PPARD, SGSM2, RTN4R,
HAPLN1, RXRA, PPIA, ID3, VDR, SESN2, P3H1, GRIN3A, P4HA3, FABP4, HNF4A, FABP7, MTHFS, SIGLEC14, EGLN1, NR1H4, GLRA1, CD44, ITIH2, STAB1, GLRA2, SELE, ACOX2, HYAL2, P4HTM,
FABP6, A0A8W4FH83, A0A286ZZS9, ALOX5AP

GO term: carboxylic acid binding
Binding to a carboxylic acid, an organic acid containing one or more carboxyl (COOH) groups or anions (COO-).
Identifier: GO:0031406
Parent terms: is a anion binding; is a organic acid binding
Child terms with annotated genes: hyaluronic acid binding (20); folic acid binding (4); glycine binding (9); glutamate binding (3); L-ascorbic acid binding (17); monocarboxylic acid binding (46); sialic acid binding (13); arginine binding (3); icosanoid binding (3); L-leucine binding (5); serine binding (1); L-DOPA binding (2); L-tyrosine binding (2); heparan sulfate binding (6); ganglioside GM1 binding (3); ganglioside GM2 binding (1); ganglioside GT1b binding (3); ganglioside GP1c binding (1)
